Gene class: Testis - Spermatogonia (cell type enriched in tissue)
Species: Homo sapiens
Database: Human Protein Atlas

Genes (1097):
RFC2, CDC73, BARD1, RBBP5, CABLES1, OTULINL, MSANTD7, CASP8AP2, SSRP1, ALS2, DBX2, SHOC2, GJC1, HIVEP3, DHX8, SRP72, SLC6A19, RSL24D1, EXOC2, CCT6A, KCNA2, GSC2, EDEM1, UBE2Q2, RBPMS2,
DUSP9, NUDT3, SUMO1, ZNF267, COPG2, CENPA, ARID1A, MCM8, RET, ADAM23, NFRKB, SMC1A, ADGRG6, POLD1, ANO10, BMAL2, DPPA4, GARS1, ZNF407, PDCL3, PHOX2A, RBPJ, RGS7, VMA12, RCC2,
LIN7B, ACSM4, CCDC117, ZBTB43, FBXW7, PI4KA, UNG, G3BP1, PPP6R3, ARHGAP36, PTGES3, FANCL, SACK1D, CANX, PCDH19, EOMES, CA7, TNFRSF11A, YEATS2, DNAJA2, ZNF770, TMEM74, CHEK2, HCN2, DHX33,
PIWIL2, UBE2O, XRCC5, TRIM23, KIAA1549L, ALPL, SUZ12, NMU, ADNP2, BRF2, RAPGEF2, TMEM170B, TLN2, JMJD1C, USP14, CUL4A, CDH7, PACSIN2, BTF3L4, BRMS1L, ARHGEF26, PASD1, TUNAR, GPR119, UXS1,
CNTN3, NCAN, TTC9, DTNB, SF3B2, VAV2, MAGEA4, CTCFL, KLHL18, BRPF1, WNT7B, AKAP10, CDKAL1, BMP6, PLEKHM3, GLYR1, ESYT3, SCAF8, NANOS3, GAREM1, TCF3, PPARGC1B, NLRP8, CREBL2, MAGEA11,
FOXF1, PIWIL4, KDM7A, FXR2, RAMAC, TTI1, SLC25A15, ECPAS, SNRNP200, BECN1, ACTL8, TVP23B, SH2B2, KCNK9, SERPINI1, PREX1, SDC1, PRMT5, GNG4, DDX10, LCA5, DGKD, DUSP5, CDC5L, FGFR3,
FYTTD1, EIF4EBP2, DNAAF5, MARS1, PELI2, CYFIP2, MYO1B, TRIM32, GPC4, FSTL5, ARFGEF1, RNF169, MAGEC2, AZIN1, AGAP1, SERTAD4, DYNC1I2, KIF3C, IMPACT, SP5, PRDM6, CXCL5, URB1, ZFP69B, ETV3,
POU3F2, RMDN3, SH3RF3, PLPPR5, MCM2, HDAC2, USP31, KLHL13, SATB2, ZNF813, UBE3C, NDC1, IRF4, PRXL2B, LPCAT3, FREM2, CHD8, NEIL2, DIS3L, CENPQ, MAP4K3, EML4, ZFR, NUP37, ERLIN2,
CNPPD1, ZNF845, TRPV4, NUDT7, ELF4, KMT2B, SPTB, NOP9, GLS2, GPLD1, PTPRF, OBI1, RPRD2, YWHAE, SYN2, MSL2, C2CD5, SEMA4F, TCP11L2, RRP9, HAP1, KCNK5, CASP2, PI4KB, CAB39,
KIF4A, MLLT3, EGFL6, NETO2, TSG101, MAGEA6, SCML2, TAF1B, SMARCB1, RTN4IP1, DDB1, TRIM68, TM9SF2, BRD10, IWS1, PPP4R3C, SNX30, CLPTM1L, GREM1, WDR44, MIXL1, CNIH3, TKTL1, NEK6, GCC2,
TMCC2, FGFRL1, WNK1, RADX, LUZP4, PIK3CD, MAP1A, GPRIN1, CDK17, CHRNA4, RHCE, SLC24A2, GEMIN5, UPF1, SIN3A, AMPH, NOTUM, BARHL2, PLAA, KLC3, ALKBH1, TTC33, DOP1B, PDHB, PLPP2,
MAP7D2, PELP1, GAGE1, KANSL1, SCAF4, RSL1D1, P4HA2, BFSP1, ERC1, RBM23, BRD7, NOCT, LBR, N4BP3, WDR3, PSMD1, XPO4, JPH1, NACC2, TULP4, PRDM14, MPHOSPH6, DSCC1, MIPEP, DNMT3L,
DMXL2, RABGGTA, FAM43A, L3MBTL3, ERCC6, FGD6, JRK, WWP2, ZNF281, HOMER2, LMX1B, MSH3, SNX11, PDE4D, VIRMA, ELOVL4, DDX24, FAM181B, WDR72, MAGEB10, TOX4, AGA, CLIP2, RHOXF2, TXNRD1,
ALG10, SNRNP40, POMK, POU3F1, TMBIM6, ICE1, SHPRH, TCF24, FGF19, KCNK1, POLR3G, MED4, TERT, WDSUB1, RTCB, IDH3B, NOS2, USP11, KDM3B, PPID, GDA, EML5, SP8, MCUR1, UHMK1,
MCM6, RFX6, YIPF5, CECR2, STRN3, FCHO1, TSPYL6, APAF1, TBC1D4, MAGEB16, EPHB4, BEND4, GABRB2, SPOCD1, NCOA6, TNPO1, C6orf62, PARPBP, THADA, IMPA1, PDIK1L, RHPN2, PHTF2, APC, TTLL1,
KCTD1, DHX35, VEZF1, SURF4, SLC35D1, PTPRZ1, RNMT, PLPPR3, MAPK3, MAGEA3, UNC119B, ZNF468, ZIC3, RSPO2, MTREX, GMDS, CHD7, TUBA1B, TLE7, KRT26, TP53BP1, ZFP1, ABCA3, EFR3A, GPR26,
HSPA4, LSM2, SYT3, PDS5B, REST, SYNGR3, ACAA2, GOLM1, ASCC1, FOXI3, SPAST, TTC5, HBS1L, YTHDF2, PAGE2, ZBTB24, PPP1R8, AKAP11, PSIP1, CBLC, POLR3B, SEMA4D, MED18, CHTF8, ASB7,
MAGEA1, TBC1D14, PARG, FAM117B, KAT14, POLDIP3, TMTC4, EPCAM, MAPDA, COG6, FAM89A, PALB2, NLGN4X, STEAP1, TRMT6, EIF1AD, KBTBD4, MAP2K1, DUSP22, RAB3GAP1, GABRA3, RPN1, STAU1, MPHOSPH8, DHX29,
ATXN10, NELL2, RERE, DCLRE1B, CCT8, CTCF, MAGEC1, SNAI3, GABRB3, CDCA7L, FZD10, JADE3, ACAN, ZUP1, ST13, NPC1, PTPRU, OSBPL8, UTP6, MYH8, HSF2, JAK1, SENP3, PDCD7, C13orf42,
AAR2, NANOS2, ZNF804A, PTPRA, SHB, USO1, MAGEA12, KCNJ16, GPATCH3, IPO11, SOX1, UTP4, UPF2, RBM24, NARS2, WNK2, ABL2, AP3D1, CREBBP, RIF1, PDE7A, SAFB, KLF7, SLC35F2, DBNDD1,
RFC3, ZCCHC10, RASGEF1A, NETO1, SIRPA, PSMD2, RASSF3, ZNF488, PTPN13, GCNT2, TRPC6, ZXDC, ELAVL2, NIPBL, VPS13D, NSUN2, HSP90AB1, PACC1, PTGR2, AK5, FADD, EEIG2, SLC18A2, SMCR8, CTPS1,
TAF5, BAZ1B, SYTL3, PIANP, EIF3J, DDX23, OGFOD1, COG2, CTTNBP2, NUFIP1, PAQR4, KIT, SHISA2, FBXO8, WDR45B, TFDP3, TEX13B, NOC3L, SMU1, ADAM22, ZNF280C, FBXL18, PIWIL3, SCN8A, NLRP5,
TFCP2L1, EGR4, USP19, NPM3, KCTD18, POLR2A, SMARCD1, ADGRG5, HSPH1, ZNF654, SMIM7, GTF2E1, PCSK9, KCNS1, ISL1, RNF144A, PPIL1, PARD3, VPS72, TACC2, SNIP1, AZI2, IGLON5, EZHIP, DOCK7,
FGD5, B3GALT1, NOG, PAPOLG, SP4, CCDC71, UBE2G1, DARS2, CRISPLD1, DNAJC16, TULP3, KIF26A, UNKL, SDAD1, TAF1A, SYNCRIP, DLAT, KLHL12, LNX2, ACADM, TARS1, TUBD1, NAA15, MAP3K4, APEH,
MCM5, PACSIN1, FOXQ1, PARP1, TIMM22, CHRNA5, TINCR, UBLCP1, PRKAG2, GTPBP10, LRIG1, CDCA7, TCF7, KHDRBS1, VPS50, TBX18, FSD1, SEC24C, CWF19L2, MUC5AC, SOX8, RPA1, GJA3, DNAJB6, GTF3C3,
LAPTM4A, CTR9, VCP, RIPK4, DDX6, UBAP2L, PAFAH1B3, POU2F1, SHISAL1, KLHL8, TMPO, SHQ1, COX7A2L, TAF8, PITHD1, AQR, PALS1, SACK1G, KLF10, PDCD10, HOXD1, PIK3CB, PUS7, TCEA1, FARSA,
USP34, ANAPC1, MIS18BP1, AMER3, LAMP1, METTL25, PPP2R5D, ADPRHL1, KCNJ11, LLGL1, DCAF4L1, CNTNAP2, PHF8, RUNDC3B, PPARG, POLE2, NR6A1, LRP12, KCNN2, ESX1, CCDC120, RIOK2, CHRDL2, B4GALT2, AMOT,
FRMPD3, NASP, NIPA1, ANKRD27, HMGA1, COPB1, TBX21, ICOS, TRMT61B, PEX12, PTP4A2, NEDD4L, CHCHD4, CNOT6, CSTF2T, FZD7, ZNF521, PAGE2B, SYT14, PRPF8, FUT4, PNO1, TRIM51, DCLRE1A, ZSCAN25,
ACLY, TUBGCP5, HECTD1, DYRK1A, RAP1GAP2, COBL, ASPHD2, VAT1L, LHX8, PRPF6, DPF2, HEATR1, PLCL2, PDIA3, ZFYVE9, RBFOX3, RFXAP, FANCE, MLH1, BCCIP, DAGLA, TAF6, MYH10, LTV1, UBE4A,
NOBOX, AP1AR, GTF2A1, OCA2, RPN2, FOXRED2, NEFL, RTN1, WIPF2, SUMO3, DLL3, TRPC3, SIPA1L3, POLR2C, LEP, ELFN1, RTL1, ZNF469, ADCY1, CXCL6, TP63, CYP4F22, NALF2, HAUS2, UTF1,
BAIAP2, SKP1, XAB2, GATAD2A, CBL, NOS1, KDM1B, WDR12, SOD1, RMC1, TFAP2C, SGCG, HNRNPM, CHRAC1, SUSD5, GNPTAB, STXBP6, IRF8, MFAP1, PHAX, MADD, DHX9, ATE1, DIP2C, MCMBP,
PNMA8A, DDX1, PPTC7, ACVR1B, KIF13A, TMEM131, BAHCC1, HAT1, TOMM34, RBMXL3, RNF128, HSPA8, DCAF4L2, STOX1, RBP4, NCSTN, ABHD5, MFHAS1, FGFR2, YY2, MYH14, MRPL37, KCNAB1, PMAIP1, NRBF2,
ZNF592, BMP7, ZNF777, ORC5, GTF3C1, AREL1, XRN2, TMEM151B, AGGF1, NOLC1, RGMA, FAM234B, MMP24, APBB1, BMPR1B, SMG8, YRDC, REV3L, PRR5, PTPRJ, CDK6, TRAF3, TRUB1, CCDC88C, IGF2BP1,
SLMAP, HERC1, BARX2, PITPNA, GBP5, NIF3L1, ZSCAN5B, SRBD1, SUPV3L1, EBF3, ZNF185, CXCL9, SART3, EFTUD2, MED27, GPR63, DYNC1LI1, LEO1, INSM1, NUDT15, DTD1, ADGRL1, FBXO11, DNAH5, RHOXF1,
PANX2, ARPP19, IRX2, RNF4, NAE1, NFYB, AP1G1, NIPA2, UHRF2, NEFH, UBE2E1, PRDM13, JARID2, MAP2K7, GAN, PCBP2, XPC, CHERP, KIAA0232, KHSRP, NEO1, UPB1, AMBRA1, TRMT10A, EPB41,
PUF60, RPUSD2, LARP7, DSG2, XPOT, ZDBF2, MCM3, TUBGCP3, PIGT, LIG1, GOLGA7, MGAT4A, VGLL2, TTF2, APBA2, ALDH3A1, DPPA2, PAPPA2, PIKFYVE, CNNM3, NEIL3, RCAN3, ZNF236, NOMO2, TDP2,
SATB1, ZYG11A, EPB41L5, IRS4, CBX3, NOMO1, CHD4, ACTG1, KIAA1549, SIX1, TERF2, ERCC3, TSFM, ARHGAP44, VSTM2A, USP26, SORCS1, TMEM131L, WWC2, TMEM171, LCLAT1, ZNF501, PDAP1, PHF5A, NPAT,
HRH1, PARP12, POLR2B, RNPS1, TEX10, LRRC40, NCS1, TLE1, NFATC1, SCGN, EP400, ZBTB11, RMI2, HLCS, TEAD4, GLG1, FHIP1A, B4GALT6, PRIM2, YTHDC1, TRIP4, CDCA4, TFAP2A, ANHX, EXTL3,
ABCC4, INO80, AXIN2, MORC1, SAGE1, TRIM71, ATP2A2, INTS13, UBE3A, DDOST, LCMT2, TTF1, ALKBH5, HS3ST4, TMSB15A, CRNKL1, FIP1L1, HERC5, KCNN1, RALA, GPBP1L1, ROR2, DLX3, B3GALT5, DDX46,
CDON, TRIP11, DNTTIP2, PDIA4, TIMELESS, PIK3R4, HNRNPU, PHF13, SIPA1L1, MTA3, NRAP, ZNF620, CPVL, OTULIN, ALDH18A1, FGD1, CHN1, CACNA2D2, NOC2L, CNOT3, EP300, CEP120, FAXC, MORC3, MSH6,
TMCC1, FOXR1, ADSL, ZNF554, DPP3, DCUN1D5, SPINT1, RAB3D, TMEM248, SALL1, ADAMTS20, DCTN4, PFAS, SV2C, AATF, ATG16L1, SUPT16H, SPIN1, RBBP8, TCF12, TAF4B, DYNC1H1, PRDM4, KIFAP3, RAB38,
PODXL2, PRR23E, SIPA1L2, ETV5, SGSM1, NSL1, INSIG1, RUNX3, RNF2, MAGEB6, SPRING1, LIMK1, PCOLCE2, CASZ1, SDHA, AKR1B15, PLRG1, WDHD1, CHUK, RPAP1, SALL3, BCL11B, NXPH4, C19orf84, RPRM,
RSPRY1, PRRG4, ZNF518B, CPEB1, WRNIP1, TOMM70, UBA2, SYDE2, TH, BAZ2A, MARS2, TSTD2, MEX3A, DTWD2, NXPE3, RAB22A, HEY1, RASEF, LLGL2, DCAF12, KLHL1, WWC1, PLEKHA5, PATL1, MAGEB2,
DCAF8L1, BYSL, HECW2, EPB41L4B, RSF1, POP1, RPP40, HS6ST3, IQCJ-SCHIP1, POLR3A, SIX2, MTUS2, TET3, ANKHD1, GFRA1, CNKSR2, EIF4A3, SETD1A, ABCE1, RFWD3, CBFA2T3, ATRN
